Structure: adult fruitless aIP-c (female) neuron
Species: Drosophila melanogaster
Database: Alliance of Genome Resources curated wild-type expression
Description: Adult female fruitless neuron that develops from neuroblast BLAv1 (VLPl&d1) (Ito et al., 2013; Yu et al., 2013). There are approximately 20 of these cells per hemisphere, with somas forming two clusters close to the ventrolateral protocerebrum (Kimura et al., 2008; Cachero et al., 2010; Yu et al., 2010).
Identifier: FBbt:00110435
Synonyms: female aIP-c neuron
Parent terms: is a adult fruitless aIP-c neuron; part of female organism

Genes expressed here (1):
- fru (fruitless): (adult stage, in situ reporter) PMID:20832311
